ectodermal dysplasia 12, hypohidrotic/hair/tooth/nail type
Homo sapiens, GenCC gene-disease validity submissions

Identifier: MONDO:0015024

Genes (1):
- KDF1 (keratinocyte differentiation factor 1): moderate (autosomal dominant, Ambry Genetics); definitive (autosomal dominant, ClinGen) PMID:24075906 PMID:27838789; strong (autosomal dominant, Labcorp Genetics (formerly Invitae)) PMID:20977908 PMID:24075906
